Organism: Homo sapiens
Source: Harmonizome dataset GeneSigDB Published Gene Signatures
Set type: PubMedID
Association: gene-PubMedID associations by PubMedID of publication reporting gene signature
Measurement: association by data aggregation

Genes (17):
RBP1, HOXB9, CASK, CES2, SMIM24, PPP1R14D, GABRE, SELENOP, CLDN15, KRT23, CXCL14, AXIN2, POU4F3, CADPS, ZDHHC9, MME, MEP1A

Gene list: 15208663-Table2
Study: PMID:15208663
Link: http://genesigdb.org/genesigdb/signaturedetail.jsp?signatureId=15208663-Table2
